Gene set: 18698033-tableS1-STAT1
Species: Homo sapiens
Database: Harmonizome dataset GeneSigDB Published Gene Signatures
Study: PMID:18698033
Link: http://genesigdb.org/genesigdb/signaturedetail.jsp?signatureId=18698033-tableS1-STAT1
Set type: PubMedID
Association: gene-PubMedID associations by PubMedID of publication reporting gene signature
Measurement: association by data aggregation

Genes (94):
GABBR1, DDX60, VAV1, TYMP, SPOCK2, HERC6, EFNA1, IFI6, CD69, STAT4, HERC5, CLEC4A, CXCL11, CTSC, CXCL9, RFX5, ACP5, PLA2G7, DHX58, NMI, IL18, RASGRP1, P2RX5, RSAD2, PTPN7,
LAPTM5, ETV7, PSME1, FGL2, BST2, REC8, SHFL, ADAMDEC1, IGSF6, TRGC2, LILRA4, IFITM1, LYZ, CD40LG, HCLS1, KLRK1, IFIT5, RTP4, LAG3, GPR183, CD2, SP140, HCP5, IFI30, TFEC,
SNX10, TRIM22, ARHGAP15, CD48, CCL5, ITGB2, IRF1, ZC3HAV1, GPR18, CCRL2, IPCEF1, IFIT3, EBI3, CD3G, GLRX, GPR171, ADA2, PIM2, STAT1, TRAF3, SH2D1A, MX2, IFI44L, FASLG, BIRC3,
CCL8, RAB8A, RIGI, ISG15, CXCL10, KLRC3, IRF8, BTN3A2, GZMK, LAMP3, CYTIP, DDAH2, PLAC8, MX1, DNAL4, IDO1, APOC1, SECTM1, TAP1
